Organism: Bos taurus
Source: Gene Ontology annotations
Aspect: biological process
Evidence codes: IBA biological aspect of ancestor; IEA electronic annotation

Genes annotated directly (1):
- PARK7 (Parkinsonism associated deglycase): involved in, IBA; IEA

GO term: glyoxal metabolic process
The chemical reactions and pathways involving glyoxal.
Identifier: GO:1903189
Synonyms: glyoxal metabolism
Parent terms: is a aldehyde metabolic process
Child terms with annotated genes: glyoxal catabolic process (1)
